Organism: Homo sapiens
Source: Probes & Drugs

Targets (11):
- HDAC7 (histone deacetylase 7): biochemical pActivity 7.26; cellular pActivity 7.3
- HDAC3 (histone deacetylase 3): biochemical pActivity 8.15
- HDAC11 (histone deacetylase 11): biochemical pActivity 7.26; cellular pActivity 7.3
- HDAC8 (histone deacetylase 8): biochemical pActivity 7.26; cellular pActivity 7.3
- HDAC1 (histone deacetylase 1): biochemical pActivity 7.48
- HDAC5 (histone deacetylase 5): biochemical pActivity 7.26; cellular pActivity 7.3
- HDAC9 (histone deacetylase 9): biochemical pActivity 7.26; cellular pActivity 7.3
- HDAC10 (histone deacetylase 10): biochemical pActivity 7.26; cellular pActivity 7.3
- HDAC6 (histone deacetylase 6): biochemical pActivity 8.3
- HDAC4 (histone deacetylase 4): biochemical pActivity 7.26; cellular pActivity 7.3
- HDAC2 (histone deacetylase 2): biochemical pActivity 7.26; cellular pActivity 7.3

Compound: PD187166
